# BONE DISEASE

Organism: Homo sapiens
Source: Enrichr library Jensen DISEASES Curated 2025
Set type: genes associated with a disease
Resource: http://diseases.jensenlab.org/

Genes (236):
ABCC9, ABCG2, ACAN, ADAMTSL2, AFF3, ALDH1A2, ALX4, ANKH, ANKRD11, ANKRD55, ANO5, ARID5B, ASPN, ASTN2, ASXL1, BLK, BMP1, C5, CA2, CARD14, CARD9, CCDC134, CCL21, CCN6, CCR6,
CD2, CD247, CD28, CD40, CD5, CD58, CD96, CEP120, CHST3, CILP, CLCN7, COG4, COL11A1, COL11A2, COL1A1, COL1A2, COL2A1, COL9A1, COL9A2, COL9A3, COMP, CREB3L1, CRTAP, CSPP1, CTLA4,
CYP26B1, CYP27B1, CYP2R1, DLL3, DOT1L, DYNC2H1, EFNB1, ERAP1, ERAP2, ERF, EVC, EVC2, EXT1, EXT2, FAS, FBN1, FCGR2A, FCGR2B, FGFR1, FGFR2, FGFR3, FKBP10, FLNA, FLNB, FREM1,
GATA3, GDF3, GDF5, GDF6, GJA1, GLI3, HES7, HLA-A, HLA-B, HLA-C, HLA-DPB1, HLA-DQA1, HLA-DQB1, HLA-DRB1, HLA-G, HPRT1, IFITM5, IFT140, IFT172, IFT80, IGF1R, IKBKG, IKZF3, IL11RA, IL12B,
IL13, IL17A, IL1A, IL1R1, IL1R2, IL2, IL21, IL23R, IL27, IL2RA, IL2RB, IL6, IL6R, IL6ST, IRAK1, IRF5, IRF8, ITGB3, KDELR2, KIF5A, LACC1, LFNG, LMNA, LRP5, MAP2K1,
MAP3K7, MATN3, MBTPS2, MCF2L, MEGF8, MEOX1, MESD, MESP2, MIF, MITF, MMP2, MMP9, MSX2, MYH3, NCOA3, NFKBIL1, NOG, NOTCH2, ODAM, OSTM1, P3H1, P4HB, PADI4, PCNT, PHLDB1,
PIP4K2C, PLEKHM1, PLOD2, POP1, POR, POU3F1, PPIB, PPP3CA, PRDM1, PRKCQ, PRPS1, PTGER4, PTPN2, PTPN22, PTPRC, PXK, RAB23, RASGRP1, RBPJ, RCAN1, RECQL4, REL, RIPPLY2, RUNX1, RUNX2,
SAA1, SAA2, SEC24D, SERPINF1, SERPINH1, SF3B4, SFRP4, SHOX, SKI, SLC11A1, SLC26A2, SLC2A9, SLC4A2, SMAD6, SMARCAL1, SNX10, SOST, SOX9, SP7, SPARC, SPG7, SPRED2, SQSTM1, STAT3, STAT4,
TAB2, TAGAP, TBX6, TBXT, TCF12, TCIRG1, TENT5A, TGFB1, TGFBR1, TGFBR2, THBS2, TLE3, TMEM38B, TNF, TNFAIP3, TNFRSF11A, TNFRSF11B, TNFRSF14, TNFSF11, TRAF1, TRAF3IP2, TRAF6, TRAPPC2, TRIP11, TRPV4,
TTC21B, TTR, TWIST1, TYK2, UBE2L3, WDR19, WDR35, WNT1, ZFP36L1, ZIC1, ZMPSTE24
